Cell type: VSTM2A+ circular smooth muscle cell, prostate female
Species: Homo sapiens
Database: Human Reference Atlas ASCT+B tables
Located in: stromal cell of female urethra
Organ: prostate female
References: DOI: 10.1002/path.5751

Gene markers (3):
- ACTA2 (actin alpha 2, smooth muscle)
- PCP4 (Purkinje cell protein 4)
- VSTM2A (V-set and transmembrane domain containing 2A)
